Set: RUSC1-AS1
Species: Homo sapiens
Database: Enrichr library lncHUB lncRNA Co-Expression
Set type: genes whose expression correlates most with the named gene across public RNA-seq samples
Resource: https://amp.pharm.mssm.edu/lnchub/

Genes (100):
- ACAT2 (acetyl-CoA acetyltransferase 2)
- ALB (albumin)
- AMBP (alpha-1-microglobulin/bikunin precursor)
- APOA2 (apolipoprotein A2)
- APOC1 (apolipoprotein C1)
- APOC2 (apolipoprotein C2)
- APOC4-APOC2 (APOC4-APOC2 readthrough (NMD candidate))
- APOH (apolipoprotein H)
- ASGR1 (asialoglycoprotein receptor 1)
- BOLA1 (bolA family member 1)
- C1orf53 (chromosome 1 open reading frame 53)
- C4BPB (complement component 4 binding protein beta)
- CKS1B (CDC28 protein kinase regulatory subunit 1B)
- COA6 (cytochrome c oxidase assembly factor 6)
- CYP51A1 (cytochrome P450 family 51 subfamily A member 1)
- DDT (D-dopachrome tautomerase)
- DDTL (D-dopachrome tautomerase like)
- DHCR7 (7-dehydrocholesterol reductase)
- DPM3 (dolichyl-phosphate mannosyltransferase subunit 3, regulatory)
- EBP (EBP cholestenol delta-isomerase)
- EPHX1 (epoxide hydrolase 1)
- ERG28 (ergosterol biosynthesis 28 homolog)
- ETFB (electron transfer flavoprotein subunit beta)
- F2 (coagulation factor II, thrombin)
- FATE1 (fetal and adult testis expressed 1)
- FDPS (farnesyl diphosphate synthase)
- FDX1 (ferredoxin 1)
- FH (fumarate hydratase)
- FLAD1 (flavin adenine dinucleotide synthetase 1)
- FUOM (fucose mutarotase)
- GALK1 (galactokinase 1)
- GCHFR (GTP cyclohydrolase I feedback regulator)
- GLRX2 (glutaredoxin 2)
- GOLT1A (golgi transport 1A)
- HAX1 (HCLS1 associated protein X-1)
- HCN3 (hyperpolarization activated cyclic nucleotide gated potassium channel 3)
- HDHD3 (haloacid dehalogenase like hydrolase domain containing 3)
- HINT2 (histidine triad nucleotide binding protein 2)
- HMGCS1 (3-hydroxy-3-methylglutaryl-CoA synthase 1)
- HSD17B10 (hydroxysteroid 17-beta dehydrogenase 10)
- HSD17B7 (hydroxysteroid 17-beta dehydrogenase 7)
- HSPE1 (heat shock protein family E (Hsp10) member 1)
- HSPE1-MOB4 (HSPE1-MOB4 readthrough)
- IDI1 (isopentenyl-diphosphate delta isomerase 1)
- INSIG1 (insulin induced gene 1)
- ITIH1 (inter-alpha-trypsin inhibitor heavy chain 1)
- JTB (jumping translocation breakpoint)
- LAMTOR2 (late endosomal/lysosomal adaptor, MAPK and MTOR activator 2)
- LRRD1 (leucine rich repeats and death domain containing 1)
- LSMEM2 (leucine rich single-pass membrane protein 2)
- LSS (lanosterol synthase)
- MAIP1 (matrix AAA peptidase interacting protein 1)
- MC2R (melanocortin 2 receptor)
- MLXIPL (MLX interacting protein like)
- MMAB (metabolism of cobalamin associated B)
- MPST (mercaptopyruvate sulfurtransferase)
- MRPL12 (mitochondrial ribosomal protein L12)
- MRPL14 (mitochondrial ribosomal protein L14)
- MRPL24 (mitochondrial ribosomal protein L24)
- MRPL46 (mitochondrial ribosomal protein L46)
- MRPL55 (mitochondrial ribosomal protein L55)
- MRPL58 (mitochondrial ribosomal protein L58)
- MSMO1 (methylsterol monooxygenase 1)
- MTX1 (metaxin 1)
- MVD (mevalonate diphosphate decarboxylase)
- MVK (mevalonate kinase)
- NIT1 (nitrilase 1)
- NPB (neuropeptide B)
- NR1I3 (nuclear receptor subfamily 1 group I member 3)
- NSDHL (NAD(P) dependent 3-beta-hydroxysteroid dehydrogenase NSDHL)
- NTMT1 (N-terminal Xaa-Pro-Lys N-methyltransferase 1)
- OSGIN1 (oxidative stress induced growth inhibitor 1)
- PAQR9 (progestin and adipoQ receptor family member 9)
- PCYT2 (phosphate cytidylyltransferase 2, ethanolamine)
- PKLR (pyruvate kinase L/R)
- PLA2G12B (phospholipase A2 group XIIB)
- PMF1 (polyamine modulated factor 1)
- PMVK (phosphomevalonate kinase)
- POC1A (POC1 centriolar protein A)
- POR (cytochrome p450 oxidoreductase)
- PRADC1 (protease associated domain containing 1)
- PROC (protein C, inactivator of coagulation factors Va and VIIIa)
- PSMB4 (proteasome 20S subunit beta 4)
- PSMD4 (proteasome 26S subunit ubiquitin receptor, non-ATPase 4)
- SCAMP3 (secretory carrier membrane protein 3)
- SCARB1 (scavenger receptor class B member 1)
- SERPIND1 (serpin family D member 1)
- SLC25A1 (solute carrier family 25 member 1)
- SLC30A10 (solute carrier family 30 member 10)
- SLC38A3 (solute carrier family 38 member 3)
- SLC50A1 (solute carrier family 50 member 1)
- SQLE (squalene epoxidase)
- SULT2A1 (sulfotransferase family 2A member 1)
- TACO1 (translational activator of cytochrome c oxidase I)
- TIMM17A (translocase of inner mitochondrial membrane 17A)
- TOMM40L (translocase of outer mitochondrial membrane 40 like)
- TRIAP1 (TP53 regulated inhibitor of apoptosis 1)
- TST (thiosulfate sulfurtransferase)
- UQCRQ (ubiquinol-cytochrome c reductase complex III subunit VII)
- VTN (vitronectin)
